# negative regulation of eating behavior (GO:1903999)

Organism: Caenorhabditis elegans
Source: WormEnrichr library Coexpression Predicted GO Biological Process 2018
Set type: genes predicted for the term from their co-expression with genes already linked to it

Genes (200):
aat-5, abts-3, acr-19, acy-2, aex-3, aex-6, amt-3, avr-14, bug-1, cab-1, cal-2, cal-4, camt-1, cat-1, ccb-1, cdka-1, ceh-18, ceh-24, cha-1, cho-1, ckk-1, ckr-2, clip-1, cmk-1, cpna-4,
cpna-5, cwp-5, daf-37, daf-38, daf-5, dgk-1, dlk-1, dop-1, dop-2, dop-3, dop-5, dop-6, dyn-1, eat-4, egl-10, egl-2, egl-21, egl-23, egl-3, egl-36, egl-47, egl-8, F10E7.9, F21D12.3, F54C9.7,
flp-1, flp-11, flp-12, flp-13, flp-17, flp-18, flp-20, flp-21, flp-22, flp-3, flp-7, flp-8, flp-9, gar-1, gar-2, gar-3, gbb-1, gbb-2, gcy-15, glc-3, glr-3, glr-5, gnrr-4, gpa-14, gpa-2,
gpa-3, gpa-7, gpcp-1, grk-2, hif-1, ida-1, jnk-1, K09E9.4, K11H12.9, kcc-2, kcnl-2, kin-1, kin-2, klu-1, klu-2, kvs-1, lgc-30, lgc-35, lgc-37, lgc-38, lgc-39, lgc-41, lgc-46, lgc-50, lgc-56,
lgc-57, lgc-58, lin-14, lite-1, lron-14, M03C11.1, madd-4, marc-5, mec-1, mec-18, mec-4, mec-9, mgl-2, mgl-3, mod-1, nac-3, nca-2, ncx-4, nhr-6, nlp-1, nlp-14, nlp-7, npr-1, npr-16, npr-18,
npr-27, npr-28, npr-3, odr-10, odr-3, olrn-1, pde-1, pde-3, pde-4, pdfr-1, plc-1, ptl-1, qui-1, rab-3, rab-37, rbf-1, rga-6, rimb-1, sad-1, saeg-1, sbt-1, scd-2, ser-2, ser-4, slo-2,
snet-1, sng-1, snn-1, snt-1, snt-3, snt-4, snt-7, sol-1, sta-1, sulp-1, syd-1, tag-180, tax-6, tbc-16, tbc-8, tmc-1, tom-1, tpa-1, trk-1, trp-1, trp-2, twk-17, twk-29, twk-43, twk-7,
twnk-1, tyra-2, tyra-3, ubc-17, ubc-21, unc-10, unc-103, unc-104, unc-13, unc-14, unc-17, unc-18, unc-2, unc-25, unc-36, unc-41, unc-43, unc-47, unc-58, unc-64, unc-7, unc-77, unc-79, unc-80, unc-9
